Transcription factor: ZEB1 (zinc finger E-box binding homeobox 1)
Species: Homo sapiens
Database: ChEA3 tissue library, lung
Content: genes co-expressed with the factor in samples of this tissue

Co-expressed genes (300):
AHRR, BAGE5, RP11-1E11.1, FOXR2, CTBP2P1, PCDHGA11, PCDHB15, RP11-589M2.1, CPE, CU104787.1, IGHVIII-38-1, PCDHGA12, MOXD1, RP11-167P23.4, CNN2P2, DUSP5P1, PAGE5, AB019438.66, GOLGA6L11P, MBTPS1, GGT4P, OR8A1, CTD-2228K2.1, ZNF733P, PAMR1,
IGHVII-43-1D, RP11-754I20.1, LGALS1, GTF2IP6, CHN1, AF186192.5, NXF2, OR2AF1P, PCDHGA2, RP11-341D18.5, ZCCHC24, RP11-21I4.3, MRC2, GPSM1, COX7B2, AF277315.19, MAN2B2, CTD-3030D20.1, SHBG, FTCD, SEPTIN11, PCDHA3, IGHV7-40, TAC3, GCGR,
OR8Q1P, GOLGA6L16P, NKX3-2, ADGRA3, INSYN2B, SGCB, CTHRC1, AACSP1, MOCS1P1, ZNF106, SLC25A15P4, DDR2, GTF2IP8, RTP2, CHCHD3P1, MAEL, GRIK2, IGHVIII-44, ABCA2, SGCD, ARSJ, PCOLCE, FAP, RBFOX2, PCGF3,
RPL7A, PCDHGB3, PANX3, MUM1, RP11-328P23.2, IGHVII-46-1, RNF17, RP11-676B18.2, GLT8D2, ZNF734P, BMP4, NES, LRRC17, PCDHGB2, GBA3, TAL2, GRIK4, CYP2C60P, RP11-263F14.3, TCAM1P, FBN1, HNRNPDLP4, KLHL36, SNX18P24, MAN1B1,
SEMA6D, SEC31A, HOMER2P1, THAP3, AC007562.1, PGA5, ANKRD11, RAC1P9, PDLIM4, BMP1, DYNLL1P7, RNF112, NCS1, FRMD6, CLIC4P1, ZNF436, RP1-73A14.2, RP11-167P23.2, CSRP2, CTC-425K20.1, RPL21P42, MCC, GNAI3, RPL12, CLMP,
RP11-367G18.2, PRKG1, USP48, RPL21P66, PCDHB6, SEC24D, CELP, TMTC1, ACTR3, PRDM8, EID1, C1QTNF9B, TCEAL3, SLC16A14P1, BTBD10P1, FMR1NB, RNF212, PGA3, CAV3, CCN3, SREBF1, PCDHA2, EDIL3, SLC38A4, RP11-1281K21.3,
RP11-648O15.1, SPATS2, RPS15AP11, CTD-2550O8.5, TRAM2, RP11-72M10.4, AC009237.2, RP11-715L17.1, EXOC7, MAGED1, MEIOB, GAMT, GAGE13, DRP2, GPR173, MASP1, NLRP1, RPL9, FUBP3, RASL11B, ANTXR2, WNT5A, SMURF2, PCDHGB7, ABL1,
ATP8B3, CEND1, FRZB, PRKCA, CNTNAP1, CEACAMP5, CSH2, OR7L1P, PCDHGC3, RP11-23E10.4, MMP2, RP13-60P5.2, SALL1, RWDD4P1, SMAD9, PCDHGA7, IRAG1, AC027612.4, AC009237.11, NACC2, PDE5A, P3H1, ZMAT3, RP11-203F10.6, FKBP10,
COPZ2, RUNX1T1, TBC1D3C, CTD-3214H19.12, TGFBI, ADD1, RBPJ, DSCR8, PCDHGB5, RP11-19P22.10, NXF2B, IPO7P2, ACTN3, GUF1, TPT1P13, RNF157, FOXRED2, SH3PXD2A, AC007325.4, RFTN2, PCDH18, AC018696.1, NOP14, IGHVIII-47-1, MAP1A,
COL13A1, RP11-737O24.3, IZUMO2, EIF2AK2, NFATC4, TIMP2, FAM153CP, TMEM129, LAYN, AFAP1, RP11-345K9.3, CHRNA1, MXRA7, P4HA2, RIC1, ZNF350, EFEMP2, VAT1L, HTR2C, ECM1, FBXL7, NUFIP1P1, HCFC2, COG4, SNCAIP,
ANO4, SOX5, RP11-15E1.6, CCN4, ZNF616, RP1-290F12.3, TSHZ3, EIF4A1P12, MAN2A1, PPM1AP1, PCDHGA9, DHX15, TP53BP1, MAGED2, IFITM10, BACE1, SPATS2L, FIBCD1, RP11-344E13.1, CTC-539A10.7, APPBP2, PXDN, PIP5K1C, LAMB1, RP11-410L14.1,
NNAT, SMAD5, RCL1, SREK1IP1, TRAK2, TUBB2BP1, MRFAP1L1, ZNF528, C21orf91, AC004953.1, ANXA6, DCAF16, PRR16, EMILIN1, ZNF132, CBX6, PARVA, AMPH, RPL21P126, ZNF135, PFKM, BCAT1, F2R, CTD-3018O17.5, MTSS2
